# Charcot-Marie-Tooth disease type 2J

Organism: Rattus norvegicus
Source: Rat Genome Database disease ontology annotations
Evidence codes: ISO sequence orthology

A Charcot-Marie-Tooth disease type 2 characterized by hearing loss and pupillary abnormalities and has material basis in heterozygous mutation in the myelin protein-zero gene (MPZ) on chromosome 1q23.

Genes annotated directly (1):
- Mpz (myelin protein zero): ISO from CTD; ISO from OMIM; ISO from ClinVar PMID:10071056

Identifier: DOID:0110157
Synonyms: axonal Charcot-Marie-Tooth disease type 2J; Charcot-Marie-Tooth disease type 2 with hearing loss and pupillary abnormalities; Charcot-Marie-Tooth neuropathy type 2J; CMT 2J; CMT2J
Parent terms: is a Charcot-Marie-Tooth disease type 2; is a autosomal dominant disease; is a sensorineural hearing loss
